Organism: Homo sapiens
Source: miEAA, NPInter precursor

microRNAs (2):
hsa-mir-148a hsa-mir-148b

microRNA set: LINC00035
